Organism: Sus scrofa
Source: Gene Ontology annotations
Aspect: biological process
Evidence codes: IEA electronic annotation

Genes annotated directly (1):
- TBX20 (T-box transcription factor 20): involved in, IEA

Further genes annotated to more specific terms (3):
ADAMTS19 HEY2 ZFPM1

GO term: tricuspid valve development
The progression of the tricuspid valve over time, from its formation to the mature structure.
Identifier: GO:0003175
Parent terms: is a atrioventricular valve development
Child terms with annotated genes: tricuspid valve morphogenesis (3)
